Organism: Homo sapiens
Source: miEAA, NPInter mature

microRNAs (17):
hsa-miR-125a-3p hsa-miR-125b-5p hsa-miR-129-2-3p hsa-miR-129-5p hsa-miR-22-3p hsa-miR-320b hsa-miR-320c hsa-miR-320d hsa-miR-331-3p hsa-miR-378a-5p hsa-miR-378c hsa-miR-378f hsa-miR-422a hsa-miR-4319 hsa-miR-4429 hsa-miR-532-3p hsa-miR-665

microRNA set: PRSS53
